Organism: Homo sapiens
Source: singleCellBase
Tissue: Kidney

Markers, PMID 30674341 (3):
PCLAF, TYMS, H4C3

Markers, PMID 30674341 (3):
CENPF, HMGB2, UBE2C

Markers, PMID 30858339 (4):
CENPE, CENPF, CCNB2, CCNB1

Cell type: Cell cycling cells, Kidney
Papers: Single-cell analysis reveals congruence between kidney organoids and Human fetal kidney | Reporter_based fate mapping in Human kidney organoids confirms nephron lineage relationships and reveals synchronous nephron formation
